Relations of Homo sapiens C19orf73 in curated interaction databases, through Pathway Commons

C19orf73 interacts with KRT31 (IntAct/BioGRID) [PMID 25416956]; KRT40 (IntAct/BioGRID) [PMID 25416956]; TFCP2 (IntAct/BioGRID) [PMID 25416956].